# RUNX1

Organism: Homo sapiens
Source: Harmonizome dataset MSigDB Cancer Gene Co-expression Modules
Set type: co-expressed gene
Association: gene-gene associations by co-expression of genes across collections of microarray samples
Measurement: gene expression by microarray or RNA-seq

runt-related transcription factor 1. Core binding factor (CBF) is a heterodimeric transcription factor that binds to the core element of many enhancers and promoters. The protein encoded by this gene represents the alpha subunit of CBF and is thought to be involved in the development of normal hematopoiesis. Chromosomal translocations involving this gene are well-documented and have been associated with several types of leukemia. Three transcript variants encoding different isoforms have been found for this gene. [provided by RefSeq, Jul 2008] (NCBI Entrez Gene Database, 861)

Genes (150):
- ABO (ABO, alpha 1-3-N-acetylgalactosaminyltransferase and alpha 1-3-galactosyltransferase)
- ADAM20 (ADAM metallopeptidase domain 20)
- ADCY3 (adenylate cyclase 3)
- ADCYAP1 (adenylate cyclase activating polypeptide 1)
- AFF2 (ALF transcription elongation factor 2)
- AMFR (autocrine motility factor receptor)
- AMMECR1 (AMMECR nuclear protein 1)
- AQP5 (aquaporin 5)
- AQP7 (aquaporin 7)
- ARFGEF2 (ARF guanine nucleotide exchange factor 2)
- ATP6V0A2 (ATPase H+ transporting V0 subunit a2)
- ATRX (ATRX chromatin remodeler)
- BCL2 (BCL2 apoptosis regulator)
- BMP10 (bone morphogenetic protein 10)
- BRCA1 (BRCA1 DNA repair associated)
- BRD1 (bromodomain containing 1)
- C1orf216 (chromosome 1 open reading frame 216)
- CACNB1 (calcium voltage-gated channel auxiliary subunit beta 1)
- CAMK2G (calcium/calmodulin dependent protein kinase II gamma)
- CDK13 (cyclin dependent kinase 13)
- CDYL (chromodomain Y like)
- CHD9 (chromodomain helicase DNA binding protein 9)
- CLPX (caseinolytic mitochondrial matrix peptidase chaperone subunit X)
- COL19A1 (collagen type XIX alpha 1 chain)
- COLGALT2 (collagen beta(1-O)galactosyltransferase 2)
- COLQ (collagen like tail subunit of asymmetric acetylcholinesterase)
- COX6A2 (cytochrome c oxidase subunit 6A2)
- CRHR1 (corticotropin releasing hormone receptor 1)
- CTRL (chymotrypsin like)
- CXCR3 (C-X-C motif chemokine receptor 3)
- CYP11A1 (cytochrome P450 family 11 subfamily A member 1)
- DAPK2 (death associated protein kinase 2)
- DNAJC16 (DnaJ heat shock protein family (Hsp40) member C16)
- DPT (dermatopontin)
- DRC3 (dynein regulatory complex subunit 3)
- DTNA (dystrobrevin alpha)
- EP400 (E1A binding protein p400)
- EPHB2 (EPH receptor B2)
- ERC1 (ELKS/RAB6-interacting/CAST family member 1)
- ESR1 (estrogen receptor 1)
- FIG4 (FIG4 phosphoinositide 5-phosphatase)
- FNTB (farnesyltransferase, CAAX box, subunit beta)
- FOSL1 (FOS like 1, AP-1 transcription factor subunit)
- FRYL (FRY like transcription coactivator)
- FUT6 (fucosyltransferase 6)
- GJB5 (gap junction protein beta 5)
- GLE1 (GLE1 RNA export mediator)
- GPATCH8 (G-patch domain containing 8)
- GPR15 (G protein-coupled receptor 15)
- GPR19 (G protein-coupled receptor 19)
- GRIK5 (glutamate ionotropic receptor kainate type subunit 5)
- GRIP2 (glutamate receptor interacting protein 2)
- HNF1A (HNF1 homeobox A)
- HOXD4 (homeobox D4)
- HTR4 (5-hydroxytryptamine receptor 4)
- HTR7 (5-hydroxytryptamine receptor 7)
- IL13 (interleukin 13)
- INPP5E (inositol polyphosphate-5-phosphatase E)
- IPCEF1 (interaction protein for cytohesin exchange factors 1)
- ITIH4 (inter-alpha-trypsin inhibitor heavy chain 4)
- JADE3 (jade family PHD finger 3)
- JRK (Jrk helix-turn-helix protein)
- KANK2 (KN motif and ankyrin repeat domains 2)
- KIAA0586 (KIAA0586)
- KLHL18 (kelch like family member 18)
- KLHL20 (kelch like family member 20)
- KRR1 (KRR1 small subunit processome component)
- KRT2 (keratin 2)
- KRT33A (keratin 33A)
- KRT86 (keratin 86)
- LPGAT1 (lysophosphatidylglycerol acyltransferase 1)
- LTBP4 (latent transforming growth factor beta binding protein 4)
- MAGEA9 (MAGE family member A9)
- MC2R (melanocortin 2 receptor)
- MC5R (melanocortin 5 receptor)
- MFN1 (mitofusin 1)
- MGA (MAX dimerization protein MGA)
- MLN (motilin)
- MSH3 (mutS homolog 3)
- MSL3 (MSL complex subunit 3)
- MT4 (metallothionein 4)
- NCKIPSD (NCK interacting protein with SH3 domain)
- NFX1 (nuclear transcription factor, X-box binding 1)
- NKRF (NFKB repressing factor)
- NOS2 (nitric oxide synthase 2)
- NPFF (neuropeptide FF-amide peptide precursor)
- NR1I2 (nuclear receptor subfamily 1 group I member 2)
- NRTN (neurturin)
- P2RY10 (P2Y receptor family member 10)
- PAX7 (paired box 7)
- PAX9 (paired box 9)
- PAXIP1 (PAX interacting protein 1)
- PCF11 (PCF11 cleavage and polyadenylation factor subunit)
- PDE6A (phosphodiesterase 6A)
- PHF10 (PHD finger protein 10)
- PIAS2 (protein inhibitor of activated STAT 2)
- PIGB (phosphatidylinositol glycan anchor biosynthesis class B)
- PIGR (polymeric immunoglobulin receptor)
- PIK3CB (phosphatidylinositol-4,5-bisphosphate 3-kinase catalytic subunit beta)
- PLEKHB1 (pleckstrin homology domain containing B1)
- POFUT2 (protein O-fucosyltransferase 2)
- POLR2K (RNA polymerase II, I and III subunit K)
- POP4 (POP4 ribonuclease P/MRP subunit)
- POU6F1 (POU class 6 homeobox 1)
- POU6F2 (POU class 6 homeobox 2)
- PSG1 (pregnancy specific beta-1-glycoprotein 1)
- PSMF1 (proteasome inhibitor subunit 1)
- PVR (PVR cell adhesion molecule)
- RBBP8 (RB binding protein 8, endonuclease)
- RFC5 (replication factor C subunit 5)
- RUNX1 (RUNX family transcription factor 1)
- RUNX2 (RUNX family transcription factor 2)
- SCAMP1 (secretory carrier membrane protein 1)
- SEZ6L (seizure related 6 homolog like)
- SLC13A2 (solute carrier family 13 member 2)
- SLC16A5 (solute carrier family 16 member 5)
- SLC22A6 (solute carrier family 22 member 6)
- SLC24A1 (solute carrier family 24 member 1)
- SLC2A1 (solute carrier family 2 member 1)
- SLC30A3 (solute carrier family 30 member 3)
- SLC33A1 (solute carrier family 33 member 1)
- SLC4A3 (solute carrier family 4 member 3)
- SMG1 (SMG1 nonsense mediated mRNA decay associated PI3K related kinase)
- SPEF1 (sperm flagellar and cilia associated 1)
- SSTR5 (somatostatin receptor 5)
- SULT4A1 (sulfotransferase family 4A member 1)
- SYNJ2 (synaptojanin 2)
- SYT5 (synaptotagmin 5)
- TACC2 (transforming acidic coiled-coil containing protein 2)
- TAF2 (TATA-box binding protein associated factor 2)
- TAF5L (TATA-box binding protein associated factor 5 like)
- TANC2 (tetratricopeptide repeat, ankyrin repeat and coiled-coil containing 2)
- TBC1D22A (TBC1 domain family member 22A)
- TBX19 (T-box transcription factor 19)
- TLN2 (talin 2)
- TMEM11 (transmembrane protein 11)
- TNFRSF25 (TNF receptor superfamily member 25)
- TTI1 (TELO2 interacting protein 1)
- UBE4B (ubiquitination factor E4B)
- UTRN (utrophin)
- WBP4 (WW domain binding protein 4)
- WDR62 (WD repeat domain 62)
- ZBTB14 (zinc finger and BTB domain containing 14)
- ZNF133 (zinc finger protein 133)
- ZNF134 (zinc finger protein 134)
- ZNF157 (zinc finger protein 157)
- ZNF200 (zinc finger protein 200)
- ZNF500 (zinc finger protein 500)
- ZNF592 (zinc finger protein 592)
- ZNF710 (zinc finger protein 710)

Link: http://www.broadinstitute.org/gsea/msigdb/cards/MORF_RUNX1
